# GO0060363 cranial suture morphogenesis

Organism: Mus musculus
Source: miEAA, miRWalk GO mature

microRNAs (7):
- mmu-miR-106b-5p
- mmu-miR-29b-3p
- mmu-miR-29a-3p
- mmu-miR-30e-5p
- mmu-miR-20a-5p
- mmu-miR-17-5p
- mmu-miR-29c-3p
